GO term: keratin filament
Species: Macaca mulatta
Database: Gene Ontology annotations
Description: A filament composed of acidic and basic keratins (types I and II), typically expressed in epithelial cells. The keratins are the most diverse classes of IF proteins, with a large number of keratin isoforms being expressed. Each type of epithelium always expresses a characteristic combination of type I and type II keratins.
Identifier: GO:0045095
Parent terms: is a intermediate filament
Aspect: cellular component
Evidence codes: IBA biological aspect of ancestor; IEA electronic annotation; ISS sequence or structural similarity

Genes annotated directly (7):
- LOC718942 (keratin, type II cytoskeletal 6A): located in, IEA | is active in, IBA
- SACK1H (scaffolding CK1 anchoring protein H): colocalizes with, IBA; IEA
- FBF1 (Fas binding factor 1): colocalizes with, IEA
- CSNK1A1 (casein kinase 1 alpha 1): colocalizes with, IEA
- GPER1 (G protein-coupled estrogen receptor 1): located in, IEA; ISS
- KRT7 (keratin 7): located in, IEA | is active in, IBA
- LOC697511 (keratin, type II cuticular Hb1): located in, IEA | is active in, IBA

Genes annotated directly: is active in, IBA (25):
KRT40, LOC706063, KRT19, KRT18, LOC706390, KRT27, KRT24, KRT23, KRT13, KRT35, A0A5F7ZHW8, KRT32, KRT28, KRT33A, A0A5F7ZC49, KRT20, KRT37, KRT9, LOC706173, F7GUQ6, KRT16, LOC705939, KRT12, KRT26, KRT39

Genes annotated directly: is active in, IBA | located in, IEA (24):
KRT79, F7GPG9, KRT4, KRT36, KRT2, KRT71, KRT82, KRT74, KRT85, LOC100424162, KRT1, KRT76, KRT3, KRT10, KRT84, KRT78, KRT75, KRT73, A0A5F8AMX2, LOC718983, KRT25, KRT80, KRT86, TCHP

Genes annotated directly: located in, IEA (18):
- LOC704989 (keratin-associated protein 26-1-like)
- LOC703194 (keratin-associated protein 2-1)
- LOC697700 (keratin-associated protein 9-2-like)
- KRT5 (keratin 5)
- KRTAP4-1 (keratin associated protein 4-1)
- LOC703872 (uncharacterized LOC703872)
- KRT72 (keratin 72)
- LOC722102 (uncharacterized LOC722102)
- LOC711261 (uncharacterized LOC711261)
- LOC106994039 (keratin-associated protein 1-1)
- LOC106995808 (keratin-associated protein 9-4-like)
- KRTAP29-1 (keratin associated like protein 29-1)
- LOC106992334 (uncharacterized LOC106992334)
- KRT8 (keratin 8)
- LOC703076 (keratin-associated protein 1-5-like)
- LOC711182 (keratin-associated protein 10-3)
- LOC106992352 (uncharacterized LOC106992352)
- LOC702672 (keratin-associated protein 9-2)
